Organism: Homo sapiens
Source: ChEA3 tissue library, upper GI
Content: genes co-expressed with the factor in samples of this tissue

Co-expressed genes (300):
PARP15 C2CD3 CEP76 IGHVII-30-43 GAPT ZNF708 ZNF430 GNRHR2 LRRTM3 ZC3H11D DPPA3 HNRNPA1P54 RP11-524C21.1 EIF3KP2 AC015922.5 MTCO2P20 RP3-419C19.2 OPHN1 PGM5P2 RP11-263K19.8 CNDP1 TRIM72 RPL5P2 ATG10 RP11-286N22.8
RP11-685B14.3 SPINK9 AL590762.7 SPP2 C4orf36 METTL2B KIR3DX1 SYTL2 HINFP AL136097.1 SPATA6L HTN1 KLRD1 TNFRSF9 AC006116.20 KCNV1 SHISAL2A FTO CFAP69 DNAJC5B XAF1 CLN5 FSIP2 RILPL1 GPR82
PDE3B SLC25A16 MPV17L ZKSCAN3 WDPCP GOLGA8G PSMD10P2 ZNF280D CPM FAM228B L2HGDH HLA-DQA1 KYNU TSLIG3C TRIM73 CCDC122 TMEM45A RP11-153M7.3 TTC7B ADORA3 GTF2IRD2 TMEM212 FAM221A SMAD2 CFAP54
ZNF891 TRAPPC3L FCRL2 FAM111B NPFFR1 DPY19L3 BEND6 TNFRSF13C PGBD4 IARS2P1 INTU TBC1D8B ITK MIPOL1 ZNF471 ORC6 RPAP2 REL AC073900.4 PEAK1 NOPCHAP1 RP11-8L18.2 CUL4AP1 NCMAP RP3-428A13.1
KPNA5 MCF2L2 MAB21L3 MDM4 DDHD1 USP33 OR5AM1P APOC4 CYP46A1 GABPB2 NWD1 RPL5P20 ST3GAL2 CCL8 ZSCAN30 RILPL2 BTBD1 PDE12 FRK SPTLC3 RNFT2 RP11-111M22.2 HELB FAM241A ABCC9
GRAMD4P3 NICN1 FYB2 ZNF37BP FCRL5 AC073333.1 PTGIR CLN3 ZNF37A MTO1 HELLS NXNL2 CYSLTR1 ACBD7 HSFY1 YIPF4 SLC35E3 LINC02898 FBXO15 MTND3P4 GABRA6 ZNF347 NFX1 SCLY TPK1
ZNF791 DOCK8-AS1 RP11-124L9.1 TMEM192 ZNF561 PCDHA4 ADAM32 DLEU1 CACNB4 TRIM69 CHST12 OPA3 RP11-580J4.1 ATXN3 NEDD4 PAAF1 SFT2D2 CCDC144A KCNE4 CA5B AC109486.1 CCDC125 RP11-363E6.1 CTD-2089O24.2 AC004813.1
MYO15A SRD5A1 CYP2G2P SHISA9 RP11-639F1.2 METTL21A FBXO24 ASB3 ADAMTSL3 TYRO3 AC131056.6 RP11-570J4.2 POC1B ICE2 RP11-546M4.1 CDKL5 DPRXP6 CTSC FGF23 GJA8 SULT1B1 ASTN2 ORAI2 FABP5P4 REXO1L1P
SCD5 APOBEC3D CYP20A1 SLC60A2 ZNF774 XRCC2 SPN CCDC169 MTCYBP6 FCAR SAG MRPS23 BAZ2B GUCA1C SLIRP-OT1 BLMH SRIP2 SUZ12P1 CT45A8 OR13C5 NPIPB6 ADCY2 ILDR1 MTRFR ZNF124
OR5A1 CCL28 KLB MORC4 HERC2P5 TCAF2 DYRK4 CCDC144BP SIDT1 CA5A ADH4 ZNF480 ZNF383 RP11-451J24.1 KCNJ3 TFPI BRICD5 SSH1 RP11-146F11.4 ALDH7A1 AC009060.1 KLF17 C5AR2 MLLT3 NALCN
AC092933.4 RP1-107N3.2 NMNAT1 KIAA1328 ADGRE2 CCL5 MTND2P4 RP11-483E23.9 AF111168.1 CASP16P HERC2P8 EFCAB8 RP1-127L4.10 PSG6 PHB1P8 OR52R1 ZBTB8B RP11-348A7.1 RP1-8B22.2 AP4S1 MTHFD2P1 HES1 SLC7A14 HNRNPA1P14 SGK3
AL023875.1 OR4K1 TASL ELL2P2 CACNA1A A1BG IPO5P1 SDC2 MOGAT3 ARHGAP28 ZNF141 BLOC1S6 CFLAR DAPK2 RP11-402G3.6 RP11-749H20.3 ABHD18 RP3-435K13.1 PLCXD1 COMMD4 GOLGA8EP RP11-124L9.2 PA2G4P2 GPR137C ZNF850

Transcription factor: ZNF486 (zinc finger protein 486)
